Organism: Homo sapiens
Source: Enrichr library Rare Diseases GeneRIF Gene Lists
Set type: genes associated with a disease
Resource: https://www.ncbi.nlm.nih.gov/gene/about-generif

Genes (12):
- AHI1 (Abelson helper integration site 1)
- CEP290 (centrosomal protein 290)
- GLIS2 (GLIS family zinc finger 2)
- INVS (inversin)
- IQCB1 (IQ motif containing B1)
- JADE1 (jade family PHD finger 1)
- MALL (mal, T cell differentiation protein like)
- MAPKBP1 (mitogen-activated protein kinase binding protein 1)
- NPHP1 (nephrocystin 1)
- NPHP4 (nephrocystin 4)
- SLC41A1 (solute carrier family 41 member 1)
- TMEM67 (transmembrane protein 67)

Set: Nephronophthisis 1
